autosomal dominant nonsyndromic deafness 81
Rattus norvegicus, Rat Genome Database disease ontology annotations

An autosomal dominant nonsyndromic deafness that has material basis in heterozygous mutation in the ELMOD3 gene on chromosome 2p11.

Identifier: DOID:0070608
Synonyms: autosomal dominant deafness 81; DFNA81; HEARING LOSS, AUTOSOMAL DOMINANT 81
Parent terms: is a autosomal dominant nonsyndromic deafness
Evidence codes: ISO sequence orthology

Genes annotated directly (1):
- Elmod3 (ELMO domain containing 3): ISO from OMIM; ISO from ClinVar PMID:25741868
